# X-linked mental retardation Gustavson type

Organism: Homo sapiens
Source: Alliance of Genome Resources disease annotations
Evidence codes: IAGP association of genotype and phenotype

A syndromic X-linked intellectual disability that is characterized by intrauterine growth retardation, microcephaly, hypotonia, and severe global developmental delay, usually resulting in death in infancy or early childhood that has material basis in hemizygous mutation in the RBMX gene on chromosome Xq26.

Associated genes (1):
- RBMX (RNA binding motif protein X-linked): implicated, IAGP

Identifier: DOID:0081123
Synonyms: GUST; Gustavson syndrome; Gustavson type of X-linked syndromic intellectual developmental disorder; intellectual developmental disorder with optic atrophy, deafness, and seizures; intellectual developmental disorder, X-linked syndromic, Gustavson type; Mental retardation with optic atrophy, deafness, and seizures
Parent terms: is a syndromic X-linked intellectual disability; is a visual epilepsy; is a optic atrophy; is a Deafness
